GOMF_HISTONE_H3K9_MONOMETHYLTRANSFERASE_ACTIVITY
Mus musculus, MSigDB 2026.2.Mm, GO molecular function

histone H3K9 monomethyltransferase activity

Exact source: GO:0140948

Members (6):
Ash1l, Ehmt1, Ehmt2, Mecom, Prdm16, Setdb1
